ion channel inhibitor activity
Danio rerio, Gene Ontology annotations

Binds to and stops, prevents, or reduces the activity of an ion channel.

Identifier: GO:0008200
Parent terms: is a channel inhibitor activity; is a ion channel regulator activity
Child terms with annotated genes: calcium channel inhibitor activity (2); potassium channel inhibitor activity (2); sodium channel inhibitor activity (1)
Aspect: molecular function
Evidence codes: IBA biological aspect of ancestor

Genes annotated directly (1):
- stom (stomatin): enables, IBA

Further genes annotated to more specific terms (5):
slc30a1a, slc30a1b, nedd4l, wnk3, wnk4a
